Organism: Mus musculus
Source: miEAA, TransmiR Transcription factors precursor

microRNAs (217):
mmu-mir-6344 mmu-mir-759 mmu-mir-6956 mmu-mir-6967-1 mmu-mir-691 mmu-mir-7665 mmu-mir-5618 mmu-mir-5133 mmu-mir-139 mmu-mir-669d mmu-mir-6938 mmu-mir-3113 mmu-mir-103-2 mmu-mir-6910 mmu-mir-761 mmu-mir-8090 mmu-mir-1949 mmu-mir-8094 mmu-mir-6899 mmu-mir-7648 mmu-mir-380 mmu-mir-7023 mmu-mir-1938 mmu-mir-7029 mmu-mir-1249
mmu-mir-6965 mmu-mir-6967-2 mmu-mir-466f-4 mmu-mir-6954 mmu-mir-6986 mmu-mir-5122 mmu-mir-7663 mmu-mir-7087 mmu-mir-379 mmu-mir-219a-1 mmu-mir-10b mmu-mir-1892 mmu-mir-6925 mmu-mir-669f mmu-mir-1298 mmu-mir-7661 mmu-let-7e mmu-mir-323 mmu-mir-764 mmu-mir-1306 mmu-mir-125a mmu-mir-98 mmu-mir-3094 mmu-mir-6236 mmu-mir-686
mmu-mir-145a mmu-mir-1843b mmu-mir-5112 mmu-mir-6932 mmu-mir-6918 mmu-mir-546 mmu-mir-207 mmu-mir-744 mmu-mir-5125 mmu-mir-8093 mmu-mir-491 mmu-mir-5134 mmu-mir-7090 mmu-mir-5623 mmu-let-7g mmu-mir-5121 mmu-mir-6922 mmu-mir-6540 mmu-mir-669l mmu-mir-211 mmu-mir-6241 mmu-mir-6988 mmu-mir-411 mmu-mir-12178 mmu-mir-1839
mmu-mir-335 mmu-mir-7082 mmu-mir-378c mmu-mir-3084-2 mmu-mir-143 mmu-mir-7053 mmu-mir-6958 mmu-mir-7116 mmu-mir-12192 mmu-mir-497b mmu-mir-6968 mmu-mir-6349 mmu-mir-5104b mmu-mir-6973a mmu-mir-678 mmu-mir-6371 mmu-mir-1967 mmu-mir-6921 mmu-mir-5136 mmu-mir-3084-1 mmu-let-7j mmu-mir-3064 mmu-mir-26a-2 mmu-mir-7027 mmu-mir-6951
mmu-mir-7682 mmu-mir-669b mmu-mir-7002 mmu-mir-329 mmu-mir-1894 mmu-mir-8107 mmu-mir-7026 mmu-mir-1969 mmu-mir-6948 mmu-mir-7578 mmu-mir-6930 mmu-mir-7a-1 mmu-mir-664 mmu-mir-6928 mmu-mir-1912 mmu-mir-466f-1 mmu-mir-7652 mmu-mir-5114 mmu-mir-6990 mmu-mir-6983 mmu-mir-320 mmu-mir-8116 mmu-mir-7068 mmu-mir-758 mmu-mir-1911
mmu-mir-3535 mmu-mir-3964 mmu-mir-7036b mmu-mir-3066 mmu-mir-688 mmu-mir-8114 mmu-mir-1264 mmu-mir-6400 mmu-mir-6945 mmu-mir-7020 mmu-mir-3618 mmu-mir-6997 mmu-mir-423 mmu-mir-1981 mmu-mir-692-3 mmu-mir-5615-1 mmu-mir-7676-2 mmu-mir-128-2 mmu-mir-448 mmu-mir-133a-2 mmu-mir-7006 mmu-mir-704 mmu-mir-6979 mmu-mir-466f-2 mmu-mir-12197
mmu-mir-6926 mmu-mir-7662 mmu-mir-3099 mmu-mir-3077 mmu-mir-3552 mmu-mir-669e mmu-mir-692-2 mmu-mir-12191 mmu-mir-12204 mmu-mir-7650 mmu-mir-6898 mmu-mir-5126 mmu-mir-7024 mmu-mir-1893 mmu-mir-3473c mmu-mir-30c-1 mmu-mir-5129 mmu-mir-5620 mmu-mir-484 mmu-mir-5627 mmu-mir-199a-1 mmu-mir-1947 mmu-mir-677 mmu-mir-7081 mmu-mir-7647
mmu-mir-486a mmu-mir-6952 mmu-mir-1197 mmu-mir-1929 mmu-mir-6372 mmu-mir-30e mmu-mir-7674 mmu-mir-7036a mmu-mir-7015 mmu-mir-299a mmu-mir-6374 mmu-mir-6975 mmu-mir-7046 mmu-mir-122 mmu-mir-218-1 mmu-mir-1945 mmu-let-7f-2 mmu-mir-8102 mmu-mir-101c mmu-mir-6959 mmu-mir-3088 mmu-mir-6359 mmu-mir-3062 mmu-mir-7083 mmu-mir-1904
mmu-mir-8101 mmu-mir-1291 mmu-mir-101b mmu-mir-3112 mmu-mir-7069 mmu-mir-1966 mmu-mir-7670 mmu-mir-466m mmu-mir-1982 mmu-mir-122b mmu-mir-3095 mmu-mir-8106 mmu-mir-7040 mmu-mir-1960 mmu-mir-7079 mmu-mir-99b mmu-mir-22

microRNA set: Fgfr1
